# Narangin

Organism: Mus musculus
Source: miEAA, SM2miR mature

microRNAs (24):
- mmu-miR-106a-5p
- mmu-miR-135a-1-3p
- mmu-miR-188-5p
- mmu-miR-190a-5p
- mmu-miR-196a-5p
- mmu-miR-196b-5p
- mmu-miR-214-3p
- mmu-miR-291b-5p
- mmu-miR-29a-5p
- mmu-miR-30c-1-3p
- mmu-miR-324-5p
- mmu-miR-335-3p
- mmu-miR-374b-3p
- mmu-miR-374b-5p
- mmu-miR-455-5p
- mmu-miR-467b-3p
- mmu-miR-486a-5p
- mmu-miR-671-5p
- mmu-miR-680
- mmu-miR-706
- mmu-miR-721
- mmu-miR-7b-5p
- mmu-miR-877-5p
- mmu-miR-99b-5p
